microRNA set: microtubule nucleation (GO:0007020)
Species: Homo sapiens
Database: miEAA, GO Annotations indirect mature

microRNAs (324):
hsa-let-7b-5p, hsa-miR-1-3p, hsa-miR-100-5p, hsa-miR-101-3p, hsa-miR-103a-3p, hsa-miR-106a-5p, hsa-miR-106b-5p, hsa-miR-107, hsa-miR-1203, hsa-miR-1205, hsa-miR-1224-3p, hsa-miR-1226-3p, hsa-miR-1227-3p, hsa-miR-1229-3p, hsa-miR-122b-3p, hsa-miR-1234-3p, hsa-miR-1236-3p, hsa-miR-124-3p, hsa-miR-1252-3p, hsa-miR-125a-5p, hsa-miR-126-5p, hsa-miR-1271-5p, hsa-miR-1273h-5p, hsa-miR-1283, hsa-miR-129-5p,
hsa-miR-1297, hsa-miR-1298-3p, hsa-miR-1301-3p, hsa-miR-1306-5p, hsa-miR-130a-3p, hsa-miR-130b-3p, hsa-miR-1321, hsa-miR-135b-3p, hsa-miR-148b-3p, hsa-miR-150-5p, hsa-miR-151a-3p, hsa-miR-153-3p, hsa-miR-154-5p, hsa-miR-15a-5p, hsa-miR-16-5p, hsa-miR-17-5p, hsa-miR-181b-5p, hsa-miR-1825, hsa-miR-183-5p, hsa-miR-186-3p, hsa-miR-187-3p, hsa-miR-18a-3p, hsa-miR-1909-3p, hsa-miR-190a-3p, hsa-miR-1910-5p,
hsa-miR-1913, hsa-miR-1915-3p, hsa-miR-192-5p, hsa-miR-193b-3p, hsa-miR-196a-5p, hsa-miR-197-3p, hsa-miR-1976, hsa-miR-199a-5p, hsa-miR-199b-5p, hsa-miR-19b-3p, hsa-miR-203a-3p, hsa-miR-20a-5p, hsa-miR-20b-5p, hsa-miR-21-3p, hsa-miR-21-5p, hsa-miR-210-3p, hsa-miR-2116-3p, hsa-miR-2117, hsa-miR-212-5p, hsa-miR-215-5p, hsa-miR-218-5p, hsa-miR-24-3p, hsa-miR-25-3p, hsa-miR-26a-5p, hsa-miR-26b-5p,
hsa-miR-2861, hsa-miR-296-3p, hsa-miR-302a-3p, hsa-miR-302b-3p, hsa-miR-302c-3p, hsa-miR-302d-3p, hsa-miR-302e, hsa-miR-3065-3p, hsa-miR-3065-5p, hsa-miR-30a-5p, hsa-miR-30b-3p, hsa-miR-30b-5p, hsa-miR-30c-1-3p, hsa-miR-30c-2-3p, hsa-miR-30c-5p, hsa-miR-30d-5p, hsa-miR-30e-5p, hsa-miR-3119, hsa-miR-3121-3p, hsa-miR-3150b-3p, hsa-miR-3152-5p, hsa-miR-3160-5p, hsa-miR-3164, hsa-miR-3187-3p, hsa-miR-3189-3p,
hsa-miR-3196, hsa-miR-3197, hsa-miR-320a-3p, hsa-miR-324-3p, hsa-miR-324-5p, hsa-miR-329-3p, hsa-miR-330-5p, hsa-miR-335-5p, hsa-miR-3606-3p, hsa-miR-3613-3p, hsa-miR-362-3p, hsa-miR-3620-3p, hsa-miR-3622a-3p, hsa-miR-3622a-5p, hsa-miR-3622b-3p, hsa-miR-3646, hsa-miR-3663-5p, hsa-miR-3674, hsa-miR-3679-3p, hsa-miR-3689a-3p, hsa-miR-3689b-3p, hsa-miR-3689c, hsa-miR-372-3p, hsa-miR-373-3p, hsa-miR-376a-5p,
hsa-miR-378a-3p, hsa-miR-378a-5p, hsa-miR-383-3p, hsa-miR-3960, hsa-miR-409-3p, hsa-miR-412-3p, hsa-miR-423-3p, hsa-miR-423-5p, hsa-miR-4268, hsa-miR-4269, hsa-miR-4270, hsa-miR-4273, hsa-miR-4279, hsa-miR-4282, hsa-miR-4320, hsa-miR-4325, hsa-miR-433-3p, hsa-miR-4435, hsa-miR-4438, hsa-miR-4441, hsa-miR-4446-5p, hsa-miR-4448, hsa-miR-4456, hsa-miR-4465, hsa-miR-4467,
hsa-miR-4474-5p, hsa-miR-4477a, hsa-miR-4487, hsa-miR-4505, hsa-miR-452-5p, hsa-miR-4524a-3p, hsa-miR-455-3p, hsa-miR-4649-3p, hsa-miR-4654, hsa-miR-4676-3p, hsa-miR-4684-3p, hsa-miR-4693-5p, hsa-miR-4699-3p, hsa-miR-4701-5p, hsa-miR-4708-3p, hsa-miR-4715-3p, hsa-miR-4722-3p, hsa-miR-4726-3p, hsa-miR-4731-5p, hsa-miR-4733-3p, hsa-miR-4739, hsa-miR-4740-3p, hsa-miR-4753-3p, hsa-miR-4755-3p, hsa-miR-4756-3p,
hsa-miR-4756-5p, hsa-miR-4760-5p, hsa-miR-4766-3p, hsa-miR-4768-5p, hsa-miR-4769-5p, hsa-miR-4772-3p, hsa-miR-4774-3p, hsa-miR-4781-3p, hsa-miR-4784, hsa-miR-483-3p, hsa-miR-484, hsa-miR-485-5p, hsa-miR-490-3p, hsa-miR-498-5p, hsa-miR-5003-5p, hsa-miR-500a-5p, hsa-miR-5011-5p, hsa-miR-504-5p, hsa-miR-5047, hsa-miR-5089-5p, hsa-miR-510-3p, hsa-miR-512-3p, hsa-miR-513a-3p, hsa-miR-513c-3p, hsa-miR-5192,
hsa-miR-519a-3p, hsa-miR-519b-3p, hsa-miR-519c-3p, hsa-miR-519d-3p, hsa-miR-520a-3p, hsa-miR-520b-3p, hsa-miR-520c-3p, hsa-miR-520d-3p, hsa-miR-520e-3p, hsa-miR-520f-3p, hsa-miR-520g-3p, hsa-miR-520h, hsa-miR-526b-3p, hsa-miR-541-3p, hsa-miR-548ac, hsa-miR-548as-3p, hsa-miR-548az-5p, hsa-miR-548bb-3p, hsa-miR-548c-3p, hsa-miR-548d-3p, hsa-miR-548h-3p, hsa-miR-548p, hsa-miR-548s, hsa-miR-548t-5p, hsa-miR-548z,
hsa-miR-5586-5p, hsa-miR-5589-5p, hsa-miR-5697, hsa-miR-577, hsa-miR-5787, hsa-miR-587, hsa-miR-588, hsa-miR-590-3p, hsa-miR-591, hsa-miR-593-5p, hsa-miR-602, hsa-miR-6075, hsa-miR-6083, hsa-miR-6131, hsa-miR-6132, hsa-miR-615-3p, hsa-miR-619-5p, hsa-miR-637, hsa-miR-6504-3p, hsa-miR-6506-5p, hsa-miR-6507-3p, hsa-miR-6515-3p, hsa-miR-652-3p, hsa-miR-654-5p, hsa-miR-668-3p,
hsa-miR-6715b-5p, hsa-miR-6722-3p, hsa-miR-6722-5p, hsa-miR-6727-3p, hsa-miR-6731-5p, hsa-miR-6746-3p, hsa-miR-6747-3p, hsa-miR-6749-3p, hsa-miR-6751-5p, hsa-miR-6752-5p, hsa-miR-6754-3p, hsa-miR-6754-5p, hsa-miR-6764-5p, hsa-miR-6765-3p, hsa-miR-6765-5p, hsa-miR-6767-3p, hsa-miR-6769a-5p, hsa-miR-6769b-5p, hsa-miR-6772-3p, hsa-miR-6776-5p, hsa-miR-6778-3p, hsa-miR-6779-5p, hsa-miR-6780a-5p, hsa-miR-6788-5p, hsa-miR-6790-3p,
hsa-miR-6791-3p, hsa-miR-6803-5p, hsa-miR-6809-3p, hsa-miR-6809-5p, hsa-miR-6820-3p, hsa-miR-6821-3p, hsa-miR-6829-3p, hsa-miR-6833-3p, hsa-miR-6835-5p, hsa-miR-6836-3p, hsa-miR-6836-5p, hsa-miR-6837-3p, hsa-miR-6838-3p, hsa-miR-6840-3p, hsa-miR-6842-5p, hsa-miR-6843-3p, hsa-miR-6848-3p, hsa-miR-6852-5p, hsa-miR-6861-5p, hsa-miR-6871-3p, hsa-miR-6878-5p, hsa-miR-6884-3p, hsa-miR-6884-5p, hsa-miR-7-1-3p, hsa-miR-7-2-3p,
hsa-miR-7107-5p, hsa-miR-7110-5p, hsa-miR-7151-3p, hsa-miR-7156-5p, hsa-miR-7162-3p, hsa-miR-744-5p, hsa-miR-765, hsa-miR-769-5p, hsa-miR-7703, hsa-miR-7851-3p, hsa-miR-8061, hsa-miR-8072, hsa-miR-8085, hsa-miR-8485, hsa-miR-877-5p, hsa-miR-887-5p, hsa-miR-892c-3p, hsa-miR-92a-2-5p, hsa-miR-92a-3p, hsa-miR-92b-5p, hsa-miR-93-5p, hsa-miR-944, hsa-miR-96-5p, hsa-miR-99a-5p
